microRNA set: positive regulation of fibroblast proliferation (GO:0048146)
Species: Mus musculus
Database: miEAA, GO Annotations indirect mature

microRNAs (165):
mmu-miR-491-5p, mmu-miR-200b-3p, mmu-let-7a-5p, mmu-miR-190a-5p, mmu-miR-146a-3p, mmu-miR-599, mmu-miR-1a-3p, mmu-miR-133a-3p, mmu-miR-1b-5p, mmu-miR-324-3p, mmu-miR-26a-5p, mmu-miR-301b-3p, mmu-miR-346-3p, mmu-miR-3110-5p, mmu-miR-3470b, mmu-miR-466i-5p, mmu-miR-1943-5p, mmu-miR-138-5p, mmu-miR-24-3p, mmu-miR-677-5p, mmu-miR-129-5p, mmu-miR-17-5p, mmu-miR-5129-5p, mmu-miR-466b-3p, mmu-miR-146a-5p,
mmu-miR-34b-5p, mmu-let-7c-5p, mmu-miR-345-5p, mmu-miR-15a-5p, mmu-miR-743b-3p, mmu-miR-495-3p, mmu-miR-1968-5p, mmu-miR-466a-3p, mmu-miR-3064-5p, mmu-miR-195a-5p, mmu-miR-3090-5p, mmu-miR-224-5p, mmu-miR-33-5p, mmu-miR-1960, mmu-miR-148a-3p, mmu-miR-329-3p, mmu-miR-1187, mmu-miR-20a-5p, mmu-miR-295-3p, mmu-miR-669m-3p, mmu-miR-29b-3p, mmu-miR-1953, mmu-miR-152-3p, mmu-miR-5125, mmu-miR-3087-3p,
mmu-miR-130b-3p, mmu-miR-31-5p, mmu-miR-297c-5p, mmu-miR-466p-3p, mmu-miR-29b-2-5p, mmu-miR-185-5p, mmu-miR-467f, mmu-miR-466d-3p, mmu-miR-541-5p, mmu-miR-181a-5p, mmu-miR-467g, mmu-miR-219a-5p, mmu-miR-1898, mmu-miR-743a-3p, mmu-miR-466o-3p, mmu-miR-125b-1-3p, mmu-miR-466m-3p, mmu-miR-302d-3p, mmu-miR-19b-3p, mmu-miR-3088-3p, mmu-miR-125b-5p, mmu-miR-717, mmu-miR-876-5p, mmu-miR-96-5p, mmu-let-7b-5p,
mmu-miR-215-5p, mmu-miR-196a-5p, mmu-miR-425-5p, mmu-miR-466f-3p, mmu-miR-466e-3p, mmu-miR-291a-3p, mmu-miR-18a-5p, mmu-miR-1192, mmu-miR-362-5p, mmu-miR-199a-5p, mmu-miR-140-3p, mmu-miR-128-3p, mmu-miR-1905, mmu-miR-320-3p, mmu-miR-615-3p, mmu-miR-5101, mmu-miR-3075-5p, mmu-miR-181b-5p, mmu-miR-9-5p, mmu-miR-1198-5p, mmu-miR-206-3p, mmu-miR-433-3p, mmu-miR-10b-5p, mmu-miR-5127, mmu-miR-339-5p,
mmu-miR-3102-5p, mmu-miR-30a-5p, mmu-miR-342-3p, mmu-miR-98-5p, mmu-miR-494-3p, mmu-miR-29a-3p, mmu-miR-223-3p, mmu-miR-29b-1-5p, mmu-miR-384-5p, mmu-miR-875-3p, mmu-miR-882, mmu-miR-466d-5p, mmu-miR-449a-5p, mmu-miR-291b-3p, mmu-miR-466f, mmu-miR-3085-3p, mmu-miR-338-5p, mmu-miR-150-5p, mmu-miR-3065-5p, mmu-miR-466n-3p, mmu-miR-30d-5p, mmu-miR-466l-5p, mmu-miR-107-3p, mmu-miR-466p-5p, mmu-miR-340-5p,
mmu-miR-466c-3p, mmu-miR-148b-3p, mmu-miR-3473a, mmu-miR-30e-5p, mmu-miR-466i-3p, mmu-miR-511-3p, mmu-miR-741-3p, mmu-miR-1894-5p, mmu-miR-200c-3p, mmu-miR-30c-5p, mmu-miR-124-3p, mmu-miR-686, mmu-miR-297a-5p, mmu-miR-466q, mmu-miR-216a-5p, mmu-miR-3474, mmu-miR-451a, mmu-miR-714, mmu-miR-297b-5p, mmu-miR-466a-5p, mmu-miR-294-3p, mmu-miR-466k, mmu-miR-30b-5p, mmu-miR-466e-5p, mmu-miR-149-5p,
mmu-miR-377-3p, mmu-miR-16-5p, mmu-miR-7b-5p, mmu-miR-182-5p, mmu-miR-1896, mmu-miR-328-3p, mmu-miR-1894-3p, mmu-miR-201-5p, mmu-miR-709, mmu-miR-203-3p, mmu-miR-297b-3p, mmu-miR-122-5p, mmu-miR-362-3p, mmu-miR-125b-2-3p, mmu-miR-1970
